Organism: Homo sapiens
Source: Human Phenotype Ontology gene annotations

Genes with this phenotype in their diseases (1):
- WLS (Wnt ligand secretion mediator): Zaki syndrome (OMIM:619648, 1/5)

Phenotype: Intraventricular arachnoid cyst
An arachnoid cyst located within the ventricular system.
Identifier: HP:0012488
Parent terms: is a Intracranial cystic lesion; is a Arachnoid cyst
